COL22A1 (Homo sapiens): relations recorded in curated interaction databases

COL22A1 interacts with APP (IntAct/BioGRID) [PMID 25959826]; PRNP (BioGRID) [PMID 36543142]; REST (BioGRID) [PMID 27976729]; RIGI (BioGRID) [PMID 32513696]; TRIM67 (BioGRID) [PMID 36215168].